ARL4A (Homo sapiens): relations recorded in MSigDB transcription factor motif sets

ARL4A has its expression controlled by CDX2; FOXO4; GATA3; LEF1; MIF; MYOD1; NHLH1; NR1H4; POU3F1; RFX1; SP1; STAT5A; TAL1; TCF3; TCF4.